Organism: Homo sapiens
Source: Harmonizome dataset GeneRIF Biological Term Annotations
Set type: biological term
Association: gene-biological term associations from literature-supported statements describing functions of genes
Measurement: association by literature curation

Genes (19):
- CDH1 (cadherin 1)
- CLU (clusterin)
- CST3 (cystatin C)
- CXCL12 (C-X-C motif chemokine ligand 12)
- ERBB2 (erb-b2 receptor tyrosine kinase 2)
- FOXP2 (forkhead box P2)
- HEXB (hexosaminidase subunit beta)
- HMGB1 (high mobility group box 1)
- IDH1 (isocitrate dehydrogenase (NADP(+)) 1)
- IL12B (interleukin 12B)
- MMP9 (matrix metallopeptidase 9)
- NCAM1 (neural cell adhesion molecule 1)
- NPPB (natriuretic peptide B)
- PIM1 (Pim-1 proto-oncogene, serine/threonine kinase)
- PINK1 (PTEN induced kinase 1)
- PRKN (parkin RBR E3 ubiquitin protein ligase)
- SPINK1 (serine peptidase inhibitor Kazal type 1)
- SPTA1 (spectrin alpha, erythrocytic 1)
- SUMO4 (small ubiquitin like modifier 4)

Gene list: supplementary
